KCNIP3 (potassium voltage-gated channel interacting protein 3)
Homo sapiens, ChEA3 tissue library, fibroblast

Content: genes co-expressed with the factor in samples of this tissue

Co-expressed genes (300):
MLLT1, MTSS2, ZNF865, COL6A1, CTSZ, SYDE1, ZDHHC8, SLC2A4RG, CIZ1, CTDSP1, TWIST2, PLEKHM2, COL6A2, ARHGAP23, INF2, NFIX, FBRS, SORBS3, RAB11FIP3, MYO1C, NIPAL2, CTDNEP1, PCDHGC3, CYTH3, PIP5K1C,
CERCAM, PLPP7, BTBD2, TMEM119, CUEDC1, MRC2, ZNF358, AC125634.1, DMPK, IRX1, ANPEP, VASN, ERGIC1, SSBP4, GLIS2, GNA11, UBXN6, SRC, RFNG, TNFSF12, EHBP1L1, HDAC7, FLII, ADCY3, RAB11FIP5,
GRINA, AP2A1, WDTC1, GIPC1, NUCB1, COLEC12, ERF, AHRR, FBLN1, TRAM2, TMEM250, SIRPA, IRAK1, RXRA, ZNF598, RPS6KA4, LMF2, GNB2, SCAF1, EMILIN2, LZTR1, TRAF7, RAPGEF1, PRKACA, LAMB2,
PPDPF, ABCA2, FBLN2, RAB3IL1, CD81, ADAMTSL4, TSC22D4, STK40, PLXND1, EVA1B, TFE3, TNRC18, LRFN4, NUMBL, PIEZO1, AKT1, COL16A1, WIZ, SLC66A2, CNOT12, CIC, MAP7D1, ADAM33, WNT5B, ARHGDIA,
KANK2, ZNF628, HSPB7, TNK2, TRIP6, IGFBP4, GNAI2, CDC42EP1, CD248, LRFN3, LOXL1, ADM, ADGRA2, RIN3, FKBP10, MGAT1, CSNK1G2, ST6GALNAC6, PIGZ, DAB2IP, SIRPAP1, DNM2, EML3, TMEM200B, DLST,
RARA, IRX5, PCOLCE, PTMS, NIBAN2, RP11-597K23.1, ECHDC3, DVL1, SKI, AP2A2, FZR1, CAVIN1, TIMP2, TLE5, CSF1, TM9SF4, TPCN1, CEP170B, STAT6, PABPC4, MGAT4B, ATP5PDP3, PPP1R12C, PLEC, HOMER3,
TMEM240, KLF16, CARM1, SH2B1, MAST2, USF2, MINK1, RAD51L3-RFFL, CYB5R3, TTC7A, ATOH8, MPRIP, EMP1, SERBP1P5, CD99L2, PPP1R9B, PACS1, FAM20C, JDP2, CALHM2, MEF2D, LAMP1, CDC42EP5, OSBPL5, FABP5P2,
RPS6KA2, MAPKAPK2, SMPD4, RABL6, CDK11B, NELFB, SELENON, PLXNB2, ARHGEF10L, F10, ADAM15, VIM, IRX2-DT, NDST1, EVI5L, FBLN5, ZBTB47, ATN1, ZMIZ2, B4GALT2, MARCHF3, DNAJB2, PPP1R18, MEN1, RIPOR1,
SNX33, HDAC5, PAM, MYPOP, PNPLA6, RAB35, ANAPC2, EMILIN1, MARK4, RP5-877J2.1, CLIP2, CPXM2, MAP3K6, TBKBP1, MTA1, GAS2L1, EPN1, MICAL1, RNPEPL1, MXRA8, SCYL1, EVC, DIRAS1, ABHD17A, ADRA1D,
TRIM8, ZCCHC24, RAB5C, LSS, NID1, ATP8B2, HOXC6, CLEC11A, TICAM1, ITPR3, PI4KA, RP11-805F19.4, PWWP2B, METRNL, TNS2, TBC1D9B, LOXL4, TESK1, SLC38A10, NAGLU, SDF4, PKN1, GTPBP6, TEKTIP1, SH3GL1,
ECE1, TYK2, CENPB, NCOR2, MBD3, NRN1, RCN3, LASP1, EHD2, CTIF, ACTN4, OPLAH, NPHP4, ZBTB4, TBC1D10B, EPHB6, RPL28, FBXW5, BAHCC1, FOXL2, AC073476.1, ADGRE5, LZTS2, PLCD3, ELF4,
ZHX3, UPF1, LY6E, LTBP3, ARHGEF40, PLXNA1, EHD1, KIRREL1, DRAP1, MAN2B1, LRP10, ARAP1, ARHGEF25, PIK3R2, CRLF1, IQSEC1, CHST3, ARHGAP35, TAFA5, PRKCSH, RBMS1, RP13-258O15.1, NFATC4, ZC3H7B, SBNO2
